Organism: Candida albicans SC5314
Source: Gene Ontology annotations
Aspect: cellular component
Evidence codes: IBA biological aspect of ancestor; ISS sequence or structural similarity

Genes annotated directly (1):
- GCD6: part of, ISS PMID:9161422; IBA

Genes annotated directly: part of, IBA (4):
GCN3, GCD7, GCD2, GCD1

GO term: eukaryotic translation initiation factor 2B complex
A multisubunit guanine nucleotide exchange factor which catalyzes the exchange of GDP bound to initiation factor eIF2 for GTP, generating active eIF2-GTP. In humans, it is composed of five subunits, alpha, beta, delta, gamma and epsilon.
Identifier: GO:0005851
Synonyms: eIF-2B; eif2B
Parent terms: is a guanyl-nucleotide exchange factor complex; part of cytoplasm
